# H3K4me2 CD14-positive monocyte hg19

Organism: Homo sapiens
Source: Enrichr library ENCODE Histone Modifications 2015
Set type: genes marked by a histone modification in a cell type, from ChIP-seq
Resource: http://genome.ucsc.edu/ENCODE/downloads.html

Genes (1998):
AASDHPPT, ABCA6, ABCB8, ABCC6P1, ABCD2, ABCG2, ABO, ACAD8, ACAT2, ACBD4, ACBD7, ACO2, ACOT12, ACP2, ACSS2, ACSS3, ACTRT3, ACVR1C, ACVRL1, ADAM32, ADAM33, ADAMDEC1, ADAMTS20, ADAMTS7, ADAMTSL5,
ADAT2, ADCY6, ADGRA3, ADGRG6, ADM2, ADPRM, AFDN, AFF3, AFMID, AHCTF1, AHNAK2, AIFM1, AIFM3, AK1, AKAP5, AKR7A3, AKT3, ALDH1A2, ALDH1L1, ALDH3A2, ALG14, ALK, ALKBH1, ALKBH4, ALKBH6,
ALOX12, AMER1, AMIGO1, AMMECR1L, AMN, AMOTL2, ANAPC1, ANGPTL4, ANKDD1A, ANKEF1, ANKLE2, ANKRA2, ANKRD16, ANKRD18DP, ANKRD22, ANKRD26, ANKRD29, ANKRD39, ANKRD42, ANKRD9, ANKS1A, ANKS6, ANO9, AOC1, AOX1,
AP1AR, AP2A1, AP3B2, AP3M2, AP5S1, AP5Z1, APEX2, APOBEC3B, APOC1P1, APOM, AQP3, AQP5, ARC, ARFGEF3, ARFRP1, ARG2, ARHGAP27, ARHGAP44, ARHGEF10, ARHGEF28, ARID4B, ARID5B, ARL1, ARL10, ARL15,
ARL2, ARL2-SNX15, ARL6, ARMC9, ARMH4, ARNT2, ARSA, ARSG, ARVCF, ASCC1, ASCC2, ASCC3, ASPG, ATAD3A, ATM, ATP2C1, ATP5MC1, ATP5MJ, ATP5PB, ATP6V1E1, ATP8B4, ATRIP, ATXN7L1, ATXN7L2, AUP1,
AURKA, AUTS2, B4GALT7, BABAM1, BAG5, BAHD1, BAIAP3, BATF2, BBS4, BBS5, BCAM, BCAS2, BCAS3, BCAS4, BCKDHB, BCL10, BCO2, BCRP2, BEND5, BICD1, BIN2, BLK, BLM, BMAL2, BMP1,
BMPR1B, BMS1P4, BMX, BOK-AS1, BPGM, BPHL, BPI, BPNT1, BRF1, BRF2, BRIX1, BRMS1L, BSN, BTD, BTLA, BZW2, C10orf53, C10orf71, C11orf91, C14orf39, C15orf40, C16orf46, C19orf12, C19orf33, C19orf44,
C19orf73, C1orf174, C1orf74, C1orf87, C1QA, C1QL4, C1R, C20orf96, C3orf52, C3orf80, C4BPA, C5orf15, C5orf63, C6orf120, C6orf52, C9orf43, CABCOCO1, CACHD1, CACNA1C, CACNB2, CACTIN-AS1, CADM2, CALHM5, CAMK2N1, CAMKMT,
CAMP, CAMTA2, CAND2, CAPG, CAPN10, CAPN15, CAPS2, CARMIL2, CASK, CASP8AP2, CASZ1, CATSPERE, CATSPERT, CATSPERZ, CBX2, CBX7, CBY1, CC2D2A, CCBE1, CCDC107, CCDC124, CCDC136, CCDC138, CCDC160, CCDC169,
CCDC169-SOHLH2, CCDC174, CCDC175, CCDC181, CCDC34, CCDC63, CCDC68, CCDC82, CCDC92, CCL2, CCNE1, CCS, CCT6A2P, CCZ1, CD163L1, CD22, CD320, CD37, CD70, CD72, CD9, CD99L2, CDC16, CDC25C, CDC26,
CDCA2, CDCA4, CDH1, CDHR1, CDIN1, CDK11A, CDK11B, CDK2, CDK5R2, CDKN2B-AS1, CDR2, CEACAM1, CELSR3, CEMIP, CENATAC, CENPH, CENPI, CENPL, CENPO, CENPP, CEP131, CEP135, CEP152, CEP162, CEP19,
CEP250, CEP290, CEP41, CEP72, CEP78, CEP89, CERS4, CES1, CFAP144, CFAP20DC, CFAP221, CFAP251, CFAP43, CFAP45, CFAP65, CFAP69, CFAP91, CFAP92, CFAP95, CFH, CGREF1, CHCHD2, CHCHD6, CHERP, CHFR,
CHLSN, CHMP1A, CHMP4C, CHN1, CHRDL1, CHRNA7, CHRNB4, CHSY3, CIB2, CIMIP2C, CISH, CITED1, CKAP2, CKAP2L, CKMT2, CLDN1, CLDN15, CLEC17A, CLPTM1L, CLSTN2, CLSTN3, CLUL1, CLYBL, CMC1, CMSS1,
CMTM8, CMYA5, CNBP, CNIH3, CNOT3, CNP, CNPPD1, CNPY4, COA4, COBLL1, COL21A1, COL2A1, COL6A2, COL6A5, COPB1, COPE, COPG1, COPS2, COPS7B, COPS9, COQ9, COX17, COX7B2, COXFA4, COXFA4L3,
CPNE2, CPQ, CPSF7, CRELD2, CRLF2, CRLF3, CROT, CRPPA, CRYGD, CRYZ, CSF1R, CSPG4, CSRP2, CSTF1, CSTF2, CTH, CTNNA2, CTNNBIP1, CTTN, CUEDC1, CUTA, CXCL11, CYB5B, CYB5D2, CYC1,
CYP24A1, CYP2J2, CYP4F22, CYP4V2, CYTL1, DACT1, DAD1, DARS2, DAW1, DBF4B, DCHS1, DCLRE1B, DCTD, DCTN5, DDO, DDX10, DDX23, DDX51, DDX55, DDX59, DEFA5, DEFB1, DELE1, DEMA1, DENND6B,
DERL3, DEUP1, DHDH, DHH, DHODH, DHRS4, DHRS4L1, DHRS4L2, DHX33, DHX38, DHX57, DIAPH3, DIMT1, DISP2, DISP3, DKKL1, DLG5, DMAC2L, DMGDH, DNAAF11, DNAAF19, DNAAF3, DNAAF4-CCPG1, DNAH12, DNAH6,
DNAH7, DNAI3, DNAJA3, DNAJB4, DNAJC12, DNAJC17, DNAJC19, DNAJC28, DNAJC30, DNAL1, DNASE1L2, DNPH1, DOCK1, DOK7, DOLK, DPH5, DPH6, DPM1, DPP7, DPY19L2, DPY19L2P2, DPY30, DPYSL2, DPYSL4, DRC1,
DRC11, DRC5, DRG1, DSC3, DSCC1, DSN1, DTD2, DTX3, DTX3L, DUS2, DUSP26, DYM, DYNC1LI1, DYNC2I1, DYNLRB2, DYNLT2B, DYNLT5, DZIP3, E2F7, ECD, ECI2, ECRG4, ECT2L, EDA2R, EDC3,
EEF2, EFCAB10, EFCAB7, EFHC1, EFNA4, EGF, EGFEM1P, EHD2, EHD3, EHF, EHHADH, EID3, EIF2AK4, EIF3F, EIF3I, EIF4ENIF1, ELAC2, ELMO3, ELOF1, ELP4, EMC2, EMC3, EMG1, EMID1, EML1,
ENHO, ENO4, ENPEP, ENPP5, ENTR1, ENTREP3, EPB41, EPB41L4A, EPB41L5, EPG5, EPHB6, ERAL1, ERBB2, ERBB3, ERCC1, ERCC2, ERCC4, ERCC6, ERCC6L2-AS1, ERG, ERICH3, ERICH6, ERICH6B, ERVK13-1, ESCO1,
ESR2, ESRRA, ESRRG, ESYT1, ETFBKMT, ETNK2, ETV3L, ETV4, EVI5, EXO5, EXOC3, EXOC3-AS1, EXOSC3, EXOSC9, EYA1, FADS6, FAF1, FAF2, FAHD2A, FAM110C, FAM111B, FAM114A2, FAM131C, FAM156A, FAM216A,
FAM225B, FAM228A, FAM241B, FAM24B, FAM24B-CUZD1, FAM3D, FAM47E-STBD1, FAM50B, FAM78B, FAM81A, FAM90A1, FAM9C, FANCA, FANCF, FANCI, FARP1, FASN, FAU, FAXDC2, FBF1, FBLN1, FBLN2, FBLN7, FBXL18, FBXL19-AS1,
FBXL6, FBXO10, FBXO25, FBXO43, FBXO47, FBXW9, FCGR1BP, FCRL1, FCRL6, FCSK, FEM1A, FGD6, FGF14-IT1, FIGNL1, FKBP9, FKTN, FLCN, FLJ30679, FMC1, FMO4, FMOD, FN1, FN3K, FNDC4, FOXM1,
FOXRED2, FPGS, FPR3, FSIP1, FSTL3, FSTL4, FTL, FUZ, FYTTD1, FZD9, GAB1, GADD45G, GADL1, GALNT10, GALNT6, GALNTL6, GALR1, GAMT, GAR1, GAREM2, GATA4, GCN1, GCSAM, GDPD5, GEMIN8,
GFER, GFM2, GFPT2, GFUS, GGH, GINM1, GIPC1, GJB2, GJD2, GLDC, GLMN, GLOD4, GLRA2, GLRX5, GLT8D2, GLUL, GMDS, GMPPB, GNAO1-AS1, GNAT1, GNE, GNG2, GNMT, GOLGA2, GOLGA3,
GP1BA, GPA33, GPALPP1, GPAM, GPATCH4, GPC2, GPC3, GPC4, GPR107, GPR162, GPR176, GPR33, GPR37, GPR65, GPRASP3, GPRC5C, GPS1, GPX4, GRAMD2A, GRB7, GREM1, GRHL1, GRIA2, GRIA3, GRIK1,
GRPR, GSDMC, GSTM5, GSTT1, GTF2E1, GTF2F1, GTF2H3, GTF3C1, GTPBP10, GTPBP4, GTSE1, GTSE1-DT, GTSF1, GUCD1, GUCY1B2, GXYLT2, GYS1, H2AC17, H2BC18, H2BC26, H2BC8, HACL1, HAP1, HARS2, HAUS3,
HBD, HCAR2, HDDC3, HEATR6, HELZ2, HENMT1, HERC2P2, HERC6, HES1, HES6, HEYL, HID1, HIF1AN, HIGD1A, HIGD2A, HIGD2B, HILPDA, HMMR, HNRNPUL2, HNRNPUL2-BSCL2, HOATZ, HOMEZ, HORMAD2, HOXA6, HOXB7,
HOXD1, HOXD11, HOXD9, HPGDS, HPN, HS2ST1, HS3ST1, HSD11B2, HSP90B1, HSPA12A, HSPG2, HTR2A, HTR3D, HYI, IARS1, ICA1L, ID1, IDE, IDH3B, IFI27L2, IFNA14, IFNLR1, IFT172, IFT52, IGF2BP1,
IGF2BP2-AS1, IGHMBP2, IGSF9B, IKBIP, IKBKB, IL11RA, IL12A, IL12RB1, IL27, IL31RA, IL6, IL7R, ILF2, ING2, ING3, INGX, INKA2, INPP5B, INSR, INTS14, INTS15, INTS7, INTU, IRF2BP1, IRF6,
IRGQ, ISL1, ISM2, ISY1, ISY1-RAB43, ITGA3, ITGB3BP, ITGB5, IWS1, JADE2, JMJD4, JPX, KANK1, KANK2, KATNAL1, KBTBD11, KBTBD6, KBTBD7, KCNA4, KCNA5, KCNC4, KCNE4, KCNE5, KCNF1, KCNH1,
KCNH6, KCNJ11, KCNJ6, KCNK15, KCNN2, KCNN3, KCNS1, KCNS3, KCTD10, KCTD13, KCTD17, KCTD19, KCTD5, KDELR3, KDM4A, KHDC4, KIAA0319, KIAA0319L, KIAA1191, KIAA1217, KIF11, KIF18B, KIF20B, KIF21B, KIF2C,
KIF5A, KIR3DX1, KIRREL2, KL, KLC4, KLF11, KLHL26, KLHL27, KLHL32, KLHL5, KLK13, KLRG2, KNOP1, KPTN, KRABD1, KREMEN1, KY, LACC1, LAMA5, LAMB2, LAMC1, LARS2, LDAH, LDOC1, LETM1,
LGALS3BP, LHFPL5, LHX9, LIAS, LIG1, LILRB3, LIMA1, LIMK2, LIN52, LINC00184, LINC00265, LINC00299, LINC00324, LINC00336, LINC02915, LINC03122, LLGL2, LMBR1, LMF1, LMOD1, LOC100128071, LOC100128252, LOC100130093, LOC100131067, LOC100132526,
LOC100132707, LOC100134713, LOC100190938, LOC100240735, LOC100286793, LOC100286979, LOC100287015, LOC100287482, LOC100287944, LOC100288428, LOC100289341, LOC100302401, LOC100505681, LOC100505715, LOC100505854, LOC100505894, LOC100505964, LOC100506122, LOC100506178, LOC100506472, LOC100506874, LOC100506930, LOC100507086, LOC100507218, LOC100507421,
LOC100507462, LOC100507466, LOC100507600, LOC100616668, LOC145474, LOC147804, LOC150197, LOC151475, LOC152024, LOC154761, LOC157273, LOC158572, LOC201477, LOC253039, LOC254128, LOC257396, LOC283481, LOC284408, LOC284798, LOC285547, LOC286189, LOC338651, LOC375190, LOC375196, LOC388553,
LOC388630, LOC388906, LOC389458, LOC399815, LOC400084, LOC400752, LOC400950, LOC401134, LOC401980, LOC439994, LOC441242, LOC643542, LOC643650, LOC643733, LOC643770, LOC643988, LOC644145, LOC645166, LOC645434, LOC645513, LOC646278, LOC646851, LOC647979, LOC648987, LOC728084,
LOC728554, LOC728613, LOC728739, LOC728752, LOC729059, LOC729506, LOC730101, LOC730102, LOC96610, LOXL4, LPAR4, LPCAT4, LRGUK, LRIG1, LRIG3, LRP12, LRP6, LRRC32, LRRC40, LRRC46, LRRC4C, LRRC66, LRRC70, LRRC8A, LRWD1,
LSM7, LSS, LTBP1, LTBP3, LY6S-AS1, LYAR, LYPD5, MACC1, MAD2L1, MANEAL, MANSC1, MAP2K7, MAP3K13, MAPK12, MAPK15, MAPKAPK3, MARVELD2, MATN3, MAU2, MBLAC1, MBOAT2, MCCC2, MCM3, MCOLN2, MCPH1,
MCTP1, MDGA1, MDK, MDN1, MEAK7, MED21, MED25, MED29, MED7, MED8, MEF2B, MEIOB, MEIOC, MELK, MESD, METTL17, METTL18, METTL25, METTL27, METTL4, MEX3B, MFAP3, MFN1, MFSD11, MFSD2B,
MGC14436, MGMT, MIB2, MICAL2, MID1, MIDEAS, MIPOL1, MIR125A, MIR126, MIR138-2, MIR143, MIR1469, MIR188, MIR1915HG, MIR25, MIR302A, MIR30C1, MIR3153, MIR3154, MIR3165, MIR3184, MIR34B, MIR3652, MIR3714, MIR3936,
MIR3936HG, MIR423, MIR4312, MIR4434, MIR4469, MIR4479, MIR4524A, MIR4729, MIR4738, MIR4787, MIR490, MIR541, MIR542, MIR574, MIR596, MIR636, MIR935, MLLT10, MLLT3, MMACHC, MMP11, MMP16, MMP7, MNS1, MNX1,
MOCOS, MOCS2, MPP3, MPV17, MRE11, MRNIP, MROCKI, MRPL10, MRPL14, MRPL21, MRPL24, MRPL46, MRPL49, MRPL55, MRPS11, MRPS12, MRPS16, MRPS2, MRPS27, MRPS31, MRPS7, MRTFA, MSANTD4, MST1R, MSX2,
MT1E, MT1F, MT1H, MT1JP, MT1L, MTCL3, MTFR2, MTHFSD, MTIF2, MTOR, MTX3, MVB12A, MYH10, MYL6B, MYO18A, MZT1, MZT2B, NAA60, NAIF1, NAP1L2, NAT10, NBPF1, NCAPG, NDC80, NDOR1,
NDP, NDUFA9, NDUFB5, NDUFS8, NDUFV3, NECTIN1, NEURL1, NEURL3, NEUROD4, NEUROG2, NFASC, NFAT5, NFATC4, NFRKB, NFS1, NGF, NIBAN3, NICOL1, NID2, NIPAL1, NKAIN1, NKD1, NKRF, NKX2-3, NKX2-6,
NKX6-1, NLGN2, NLN, NLRP14, NME1, NME4, NME6, NMNAT1, NMNAT3, NMRAL2P, NMUR1, NOC4L, NOD1, NOG, NOL6, NOL8, NOP14, NOXA1, NPAS3, NPBWR1, NPHP1, NPHP3-AS1, NPHS2, NPTX2, NRG1,
NSA2, NSD2, NT5DC3, NT5M, NTN3, NTN4, NTRK3, NTSR2, NUCB2, NUDT16L1, NUDT17, NUDT2, NUF2, NUP214, NVL, NXF1, NXPH4, OBI1, OGFOD1, OLFML2A, OPHN1, OR2L13, OR2S2, ORMDL3, OSMR,
OSR1, OXGR1, OXSM, P2RY6, P4HA2, P4HA3, PACSIN1, PAIP2B, PAK4, PAK6, PALB2, PALM2AKAP2, PAPSS1, PAQR5, PARP16, PARS2, PARVA, PASK, PBLD, PCDH10, PCDHGA1, PCDHGA3, PCDHGB2, PCDHGB3, PCK2,
PCLAF, PCLO, PCNA-AS1, PCP4L1, PCYOX1, PDCD10, PDCD1LG2, PDCD2L, PDHA1, PDHX, PDK1, PDP1, PDSS2, PDZD7, PDZRN4, PECAM1, PEX11A, PEX13, PEX26, PEX3, PEX39, PGAM5, PGAP1, PGCKA1, PGGHG,
PGLS, PGM2L1, PGM5, PGM5P2, PHB1, PHB2, PHC1, PHF24, PHLDA2, PICK1, PIGG, PIGK, PIGX, PILRB, PIP5K1B, PIP5KL1, PIPOX, PISD, PITRM1, PKDCC, PKDREJ, PLA2G2C, PLAAT1, PLAAT5, PLCD3,
PLCE1, PLCXD2, PLEKHF1, PLEKHH1, PLEKHH3, PLOD1, PLPPR1, PLS1, PLXNA3, PLXNA4, PMEPA1, PMFBP1, PMM2, PMPCA, PMS2, PMS2P5, PMVK, PNMA3, PNMA8A, PNPT1, POC1A, PODN, POFUT2, POLA1, POLD2,
POLDIP2, POLE, POLE3, POLH, POLQ, POLR1A, POLR1C, POLR2J, POLR2J3, POLR2J4, POLR2K, POLR3K, POLRMT, POMZP3, POP1, PPARA, PPCS, PPDPF, PPIL3, PPIL6, PPME1, PPOX, PPP1R14A, PPP1R14C, PPP2R2C,
PPP2R3C, PPP2R5E, PPWD1, PRAF2, PRCC, PRDM10, PRDM5, PRELID2, PREX2, PRH1-PRR4, PRIM2, PRKAA2, PRKAB1, PRKACB, PRKAG1, PRKCQ, PRKRIP1, PRL, PRMT5, PROSER1, PRPF4, PRR14, PRR29, PRR5-ARHGAP8, PRSS12,
PRSS23, PRSS35, PRTFDC1, PSAT1, PSKH2, PSMB2, PSMC4, PSMD13, PSMD3, PSMD5, PSMD7, PSMG1, PTCD3, PTCH1, PTCHD3, PTF1A, PTGES, PTPDC1, PTPN14, PTPN23, PTPRZ1, PTRHD1, PURA, PURPL, PVALB,
PWP1, PYGO2, PYHIN1, QPCTL, QSER1, RAB23, RAB26, RAB28, RAB30, RAB3C, RAB3IL1, RAB5B, RAB9B, RAD51AP1, RAD54L, RAD9A, RADIL, RAET1K, RALGPS1, RAMP1, RAMP2, RANGAP1, RAP1GDS1, RAPGEF4, RASA4,
RASEF, RASGRF1, RASL11B, RASSF7, RBM24, RBM34, RBM42, RBMS2, RBMS3, RBP4, RBPMS2, RDH14, REEP2, REEP5, RELA, RERG, RETSAT, RFT1, RFTN1, RGS16, RGS22, RGS7, RGS9, RGS9BP, RHBDF1,
RHBDL3, RHCG, RHNO1, RHOD, RHOJ, RHPN1, RIBC2, RIMKLA, RIMS3, RLN2, RMI2, RNASE2, RNASEH1, RNASEH1-DT, RND3, RNF180, RNF20, RNF25, RNF32, RNF32-DT, RNF4, RNGTT, RNLS, RNMT, RNPS1,
RNU4ATAC, ROBO4, ROPN1L, RPA1, RPA3, RPAP1, RPAP2, RPL17, RPL17-C18orf32, RPL23AP7, RPL35, RPL7L1, RPL9, RPS2, RPS28, RPS6KA5, RPS6KA6, RPS6KB1, RPUSD1, RPUSD3, RRAGC, RRP7A, RSPH4A, RSPRY1, RTBDN,
RTKN2, RTL8A, RTN4IP1, RTN4RL1, RUFY4, RWDD3, RYR1, S100PBP, SACK1H, SAMD10, SANBR, SAR1B, SARM1, SARNP, SASS6, SAXO6, SCAMP1, SCARF2, SCG2, SCG5, SCIN, SCN9A, SCNM1, SCO1, SDF2,
SDHAF1, SDHAP3, SDHD, SEC11C, SEC14L5, SEC22A, SEC22C, SEC23A, SEC61A2, SELENOP, SEMA3A, SEMA3G, SEMA4F, SEMA5A, SEPHS1, SEPTIN7P9, SERHL, SERHL2, SERINC4, SEZ6L, SF3B2, SFTPB, SFXN1, SFXN3, SFXN4,
SH2D2A, SH2D5, SH3GL2, SHARPIN, SHCBP1L, SHE, SHISA3, SHPRH, SHTN1, SIGLEC12, SIGLEC17P, SIGLEC6, SIGMAR1, SIMC1, SIPA1L3, SIRAL1, SIRT2, SIRT5, SKA1, SKOR1, SLA2, SLAMF6, SLC10A7, SLC12A5, SLC16A1,
SLC16A13, SLC17A5, SLC17A7, SLC18A3, SLC18B1, SLC19A3, SLC22A3, SLC24A3, SLC25A19, SLC25A21, SLC25A4, SLC25A46, SLC25A48, SLC25A53, SLC26A2, SLC26A6, SLC28A3, SLC29A2, SLC30A7, SLC34A2, SLC35B1, SLC35E2B, SLC35G1, SLC44A3, SLC4A11,
SLC4A4, SLC52A2, SLC5A6, SLC60A2, SLC66A1LP, SLC6A2, SLC6A20, SLC6A5, SLC7A2, SLC9B1, SLC9C1, SLFN12, SLFN12L, SLIRP, SLIRP-OT1, SMARCA1, SMARCE1, SMC1B, SMC6, SMG7-AS1, SMIM10L2A, SMIM10L2B, SMIM13, SMIM26, SMNDC1,
SMYD4, SNED1, SNHG10, SNHG12, SNORA13, SNORA21, SNORA50C, SNORD12C, SNORD34, SNORD50B, SNRPF, SNX22, SNX24, SNX25, SOBP, SOX2, SOX21, SOX3, SPA17, SPAG16, SPAG5-AS1, SPAG6, SPATA7, SPC24, SPC25,
SPDEF, SPEF2, SPINK2, SPIRE1, SPIRE2, SPMIP4, SPNS3, SPP1, SPPL2B, SPTA1, SPTAN1, SREK1IP1, SRM, SRRM1, SRSF11, SSRP1, ST3GAL3, ST6GAL2, STAC, STAG3L4, STARD13, STARD4, STIL, STK11IP, STK36,
STON2, STPG1, STRADA, STRBP, STRIP2, STX4, STX5, STXBP6, STYK1, SUCLG2, SUGT1P3, SULT1C4, SUMO1P1, SUPT3H, SUPT5H, SUPV3L1, SURF1, SYCE2, SYF2, SYN2, SYNDIG1, SYNJ2, SYNPO2, SYS1, SYS1-DBNDD2,
SYT17, SYT9, TACR1, TAF10, TAF1A, TAF3, TAF4, TAF6L, TAFA4, TAGLN, TAPBPL, TASP1, TAX1BP3, TBC1D19, TBCC, TBX18, TBX20, TBX3, TCEANC, TCF3, TCIRG1, TDG, TEAD2, TEDC2, TENT4A,
TENT5B, TEX9, TFPI2, TGIF1, THADA, THAP10, THEM6, TIAM1, TICRR, TIFAB, TIGD3, TIGD7, TIMM8B, TIMMDC1, TLCD3A, TLE1, TLE2, TLR9, TM4SF19, TM4SF19-DYNLT2B, TM7SF2, TM9SF1, TMC7, TMED1, TMED4,
TMEM126A, TMEM128, TMEM130, TMEM143, TMEM147, TMEM14A, TMEM176A, TMEM185B, TMEM192, TMEM202, TMEM204, TMEM208, TMEM221, TMEM229B, TMEM230, TMEM232, TMEM234, TMEM25, TMEM255B, TMEM267, TMEM38B, TMEM52, TMEM53, TMEM60, TMEM67,
TMEM8B, TMEM97, TMPPE, TMSB15A, TMTC3, TMX2, TMX2-CTNND1, TNFRSF11B, TNFSF9, TPGS1, TPMT, TRAM1L1, TRAPPC11, TRAPPC13, TRAPPC2B, TRAPPC4, TRIM13, TRIM2, TRIM21, TRIM44, TRIM61, TRIOBP, TRMT2A, TRNAU1AP, TRPC1,
TRPC2, TSC2, TSEN34, TSEN54, TSPAN2, TSPAN7, TSPAN9, TSSK3, TST, TTC21B, TTC22, TTC23L, TTC27, TTC3, TTLL12, TTLL13, TTLL7, TTPA, TUBB2A, TUBG1, TUBG2, TVP23A, TVP23B, TVP23C, TVP23C-CDRT4,
TWSG1, TXN2, TYK2, TYRO3, TYW2, TYW5, UBALD1, UBE2A, UBE2C, UBE2Q2P2, UBE2T, UBFD1, UBL5, UBN2, UBXN10, UBXN8, UCHL5, UCP1, ULBP2, UQCC3, UQCR11, UQCRQ, USE1, USH1C, USP13,
USP18, USP2, USP20, USP28, USP35, USP45, USP49, USP5, USP51, USPL1, UTP20, UTP25, UVSSA, VAT1L, VCF1, VCPKMT, VGLL3, VIRMA, VMO1, VPS26B, VPS26C, VPS28, VPS33A, VPS4A, VPS50,
VPS72, VSIG2, VSNL1, VTI1A, VTRNA1-3, WASHC2A, WASHC2EP, WDR24, WDR54, WDR5B, WDR73, WDR93, WFDC1, WFDC10A, WIF1, WNT10A, WNT2, WNT9B, WWTR1-AS1, XAB2, XBP1, XK, XPA, XPO5, XRCC1,
YIPF1, YIPF3, YPEL1, YWHAH-AS1, ZBED3, ZBED5, ZBTB26, ZBTB49, ZBTB8B, ZC2HC1A, ZC3H12B, ZCCHC17, ZCCHC9, ZDHHC1, ZDHHC15, ZDHHC16, ZDHHC22, ZDHHC24, ZDHHC4, ZDHHC5, ZDHHC6, ZDHHC8, ZFAND2B, ZFP3, ZFP69,
ZFPM2, ZFTA, ZFYVE21, ZG16B, ZHX2, ZIC2, ZNF101, ZNF106, ZNF114, ZNF133, ZNF134, ZNF140, ZNF18, ZNF180, ZNF20, ZNF213, ZNF221, ZNF225, ZNF229, ZNF239, ZNF248, ZNF257, ZNF260, ZNF283, ZNF285,
ZNF300, ZNF302, ZNF321P, ZNF324, ZNF333, ZNF337, ZNF346, ZNF396, ZNF419, ZNF420, ZNF433, ZNF436-AS1, ZNF460, ZNF461, ZNF468, ZNF48, ZNF491, ZNF510, ZNF514, ZNF524, ZNF527, ZNF544, ZNF547, ZNF559-ZNF177, ZNF561,
ZNF566, ZNF57, ZNF571, ZNF572, ZNF574, ZNF577, ZNF579, ZNF582, ZNF584, ZNF585A, ZNF594, ZNF600, ZNF613, ZNF623, ZNF629, ZNF630, ZNF660, ZNF677, ZNF7, ZNF700, ZNF726, ZNF727, ZNF749, ZNF75A, ZNF761,
ZNF763, ZNF77, ZNF771, ZNF773, ZNF782, ZNF785, ZNF808, ZNF81, ZNF813, ZNF833P, ZNF837, ZNF845, ZNF875, ZNF879, ZNF883, ZNF99, ZNG1C, ZNG1E, ZNHIT3, ZSCAN20, ZSCAN21, ZSWIM3, ZWINT
